Factor: TBX3 (T-box transcription factor 3)
Organism: Homo sapiens
Source: GTRD 20.06
Method: at least one ChIP-seq meta-cluster of the factor in the promoter, -1000 to +100 bp from the transcription start site

Bound genes (909):
FEM1B, INHA, LOC93429, ENSG00000249898, ORC4, EFL1, SETDB1, HSP90B1, HEXA-AS1, RBM15-AS1, CDCA2, RBM39, SLC38A6, HSD11B1L, PBX3, RETREG2, AP5Z1, AC083880.1, JMJD1C, PKD1L2, LOC124904795, ENSG00000257878, POLG, CTNNA1, ENSG00000280426,
ENSG00000214439, ENSG00000229582, DNAAF19, MEA1, SETDB2, CCT5, ARSB, MMAB, KRTAP3-1, RPS26, AC083900.1, ATP10B, ENSG00000268107, SYBU, FAM185A, SORT1, PIGL, AADACP1, GPI, RASSF5, HNRNPA2B1, FAM216A, IDH3G, RCL1, CYP51A1-AS1,
WDPCP, PCLAF, RBX1, RPGRIP1L, ENSG00000227036, P4HA2, EFNA1, SF3A2, LRRC49, AC111149.2, DGAT2, ENSG00000230952, LSM8, RNU6-92P, UNC93A, VNN3P, AL356309.1, ENSG00000230438, RBM47, LOX, ERCC5, CEP104, RITA1, HMGCS1, PFDN4,
HMGCR, MEAF6, DVL2, KLHL28, EFTUD2, PIP4P1, BAG6, TARS2, UBC, LOC105370777, TSPAN4, ANKLE2, SRRT, LOC124901355, NR2F1, VIRMA-DT, LINC02453, PIPOX, SP5, NCOA2, ENSG00000230647, ENC1, COPB1, ENSG00000238150, CEROX1,
SNHG16, TRIM44, RAB5A, ZDHHC18, GLTPD2, HACL1, FAM227B, FTO, ITGB3BP, MATN1, LOC124900322, TAF1D, AL031687.1, PRMT5-DT, DAXX, DNAJB5-DT, TYW5, SLC25A32, DHPS, PLD3, ZNF84, ANXA2, AC020931.1, PUM1, PRXL2A,
NME6, NAT9, EIF2AK4, AXIN2, STX6, MIR548AW, EIF2B4, LRRC7, ENSG00000213946, HNRNPD, TRIP4, FGF14, HUWE1, ENSG00000260233, DOLPP1, ENSG00000251445, UPF3B, MIR4519, CFAP74, TMEM218, EIF4A2, ENSG00000261717, CPLX2, GRK6, AP002761.4,
CDV3, AC010504.1, PIK3R1, ENSG00000272662, AC084781.2, NKD1, ENSG00000228903, SNORD58B, INTS6, PRPF31, PRMT5, LCMT2, CCDC71L, ENSG00000144785, SHC4, STN1, FEM1A, P4HB, EFHB, DYNLT4, ENSG00000174840, MBD5, ASGR2, UGT2B7, TIMMDC1,
UBALD2, NDUFS7, HID1, PPP5D1P, CTNNA1-AS1, TTI2, SERPINA11, TTC27, NUP50, LINC03064, MAT2A, AC009126.1, LINC-PINT, SLC45A4, SUFU, ZNF419, PCK1, CENPU, C12orf60, SLC25A25, ENSG00000272192, KCNIP2-AS1, CEBPZ, PRSS48, TSPAN1,
NPPA-AS1, SLC28A2-AS1, ARID2, FBXO48, ITFG2, DNAAF3, ENSG00000257303, AKAP1-DT, CYP51A1, MIR3189, ENSG00000251131, UBE2Q1, DNAJC16, PPP2R5A, CXCL2, LYRM7, SEPTIN7P13, KANSL3, ENSG00000186854, SH3YL1, RPS25, EML2, KDM4A, CAPZA2, ATG3,
FAM21EP, ARSK, ABHD16A, TMEM72, MIR5188, ACYP2, ZNF292, SH3RF2, DNLZ, LTBP1, AC022146.2, ZNRD2, ENSG00000272822, AL356310.1, LINC01843, DHTKD1, ZNF563, IRS1, GOLM2, AC068675.1, TAF1, CAB39L, SPTBN4, GDF15, TRIB1,
UBE2I, ENSG00000259132, ENSG00000244255, CHN2, H2BC10, ARRDC4, VRK1, NXN, WDR75, POLE, DAPK2, FAF2, EIF3D, ENSG00000258325, PTCH1, ATPSCKMT, ATP2B4, AP1AR, ENSG00000278400, PRDX1, UQCRC2, RAP2B, ENSG00000256632, RPL36, RNF6,
NANP, DICER1, TBL1X, TRIM47, PDE7A, FZD3, RASGRP3, ANKRD13A, Metazoa_SRP, SIRT4, HOXA-AS3, MAPK14, TNS1, AC005537.1, ENSG00000272677, ENSG00000255073, UBB, RPL17-C18orf32, BUB1, FAM220A, MTF2, MPV17L2, DCUN1D4, TRAPPC4, PHF5A,
DOCK4, CUTA, MIR762HG, ENSG00000279407, SLC25A28, AURKB, SARM1, TPP1, SRCAP, ARF3, MRPS15, HECTD1, ENSG00000255568, LPXN, BRWD1, SMG7-AS1, RFX1, RNU5E-1, AC093503.1, MAN2C1, ENSG00000273345, VPS13B-DT, CDC20, NDC1, MAST4,
GTF2B, CLCN3, MEMO1, TBC1D19, SMARCAD1-DT, ZC3H6, ENSG00000258457, CAPRIN1, VRK3, PIM1, RNF10, ARSF, PSMD9, GLS2, RPS14, LUC7L2, ENSG00000262879, EXOSC3, ENSG00000253257, ETS2, SWAP70, AL118558.3, CDK12, LTV1, DNAJB5,
KAT5, TNPO2, MYL12-AS1, BDH1, PER1, CRIPTO, CCDC59, DCTN4, KPNB1, LOC102723834, ANAPC5, MIR4437, DRC4, CKAP5, BBS9, LOC127814295, PGAP1, WDR11-DT, TIPARP, SNORD13, HSPBP1, MANF, PDK1, PHKA2, H4C1,
TAOK1, TCIRG1, AL022157.1, RBSN, NBR1, AP4M1, POLRMT, USP3-AS1, CSNK1G1, RBKS, ENSG00000243243, TMEM44, SMARCAD1, FUT5, HACL2, ITGB5, LOC100505985, VIRMA, SPATA2L, CMC2, ZNF827, ENSG00000256950, SNORD118, ERGIC2, ENSG00000218617,
RPS6KA1, ENSG00000258529, RMND5A, TBX3, ENSG00000224157, ENSG00000229143, SNX17, MAML1, EPB41L4B, RRAGC-DT, RNF138, DHFR2, ENSG00000259699, EVI5L, NR1D1, UBE2B, IGF1R, GRB7, PUS10, RGS5, USP36, ENSG00000250770, ZNF516-AS1, LINC02363, GPBP1,
RAB3GAP2, ZBTB40, PSME3IP1, GNB2, AP3M2, PLEKHG2, SHFL, AL137856.1, RPL17, RAB5IF, FOXN3, MLLT10, L3HYPDH, OSBPL6, ENKUR, BRPF1, MAIP1, ZW10, AC010976.1, PRRC2A, ZNF687, CAND1, TFRC, C17orf67, APLF,
LINC00886, UBAP2L, DDX19B, MVK, CNPPD1, RIN1, ZNF84-DT, BMF, EMC2, ARHGEF37, LAMP1, RAD1, PPP1R11, NHP2, ELAC2, LRIG1, ANKRD1, NUF2, MRPS18B, AC013565.3, PTGES3, ENSG00000247844, CIDEC, ENSG00000242797, ISLR2,
RPL34, HEXA, RUVBL1, ENSG00000267280, PTP4A2, PPP1R10, ANKS4B, AC103724.3, PGK1, STK40, PLK3, FAM149B1, PPP1R1B, CDK4, AL358334.3, ENSG00000259750, CDC20-DT, PAXBP1, H3C8, ACO2, ENSG00000224043, ENSG00000228015, SOX8, PPM1H, MCM7,
SLC38A12, ERBB2, MEF2C, F11R, TRAPPC12, NUBP1, MIX23, EHMT1, CS, SLC22A11, LINC00957, ENSG00000254233, PSMD1, G3BP2, SPCS1, DFFB, DAGLB, RNASEH2B, GLYCTK, SKA3, DYRK2, INTS6-AS1, ZSCAN26, SMG7, ABHD2,
MIR375, TTC39C, OSBP, SF3B1, CSNK1A1, AC034102.3, H2AC10P, RRAGC, SORBS2, DCAF6, TLL2, SRI, TASOR2, CRB1, ALG1L1P, FAM187A, DICER1-AS1, ATAD3A, DCAF13, FGFR1OP2, FMC1-LUC7L2, BMAL1, FAAP20, MYL12B, ENSG00000280671,
ID1, ENSG00000260475, SORD2P, MARCHF8, GSK3B-DT, ENSG00000266501, NKTR, C6orf120, ENSG00000275198, TRA2B, PWWP2A, RBM23, MIR1302-3, RASGRF1, CCNT2, DCTN1, HPS5, AC007881.3, STIP1, ATP9B, MDH1, CFDP1, RDH12, SLC25A26, ARHGAP5,
INTS13, NDUFAF5, CLK4, ZSCAN2, TCF3, CPD, RBL1, EIF4EBP3, MIEF2, FAM3D, CSTF1, USF3, METTL25, CLPTM1, SECISBP2L, TBC1D25, CHCHD3, BBOX1, SON, AF111167.1, TDRKH, ENSG00000276470, BTBD19, RFX5, BANP,
KIAA0319L, CFAP65-AS1, NFIC, SLPI, PTBP1, ADAM9, SLC39A11, SSR4, CENPA, SDAD1, KLHDC10, GTF2IP12, TUBGCP5, STYX, KLHDC9, SAMD4B, GID4, PDPR, DRC3, GFM1, CACYBP, RNFT2, SLC9A1, ENSG00000226580, PLEKHJ1,
ADRA1D, TMEM170A, ENSG00000271616, ILF3-DT, NUP50-DT, AC005523.1, FCHO2, DARS1, ALDOA, ENSG00000265758, LIMK2, SLC33A2, C7orf57, SEC22C, SLC35D1, LRP6, TTC32, BLVRB, GATAD2A, RFC2, BABAM2, WDR37, TMEM209, KLHDC3, MRPL57,
WSB2, ERAL1, RAD9A, GTPBP6, GPHN, TDRKH-AS1, PSPH, FABP1, PYGL, RNU6-599P, SPRING1, HAUS8, SLC33A1, ERCC1, AC008440.3, CD68, CCN2, AC008592.2, SLC35A5, AL589990.1, PIWIL2, ENSG00000259641, MRPL48, NAGK, GPN3,
ENSG00000272645, NANOS1, VCP, LMBR1, AKAP1, C19orf48P, WBP11, FDXACB1, PRKCI, SLC25A36, EIF4B, ILF3, WDR62, AC022098.4, NAB2, FBXO38, TBC1D22A, POR, WASHC2C, POLG-DT, PHF12, MLLT1, EGOT, CBX3, PPP2R5C,
SPRY1, DOHH, VPS37A, OGA, CNPY2, TOM1L2, TMEM248, DAPK3, ENSG00000245958, HEMK2, TNFAIP3, RRAS2, SYT7, SNX1, WASHC2A, POLR2L, LGR4, LTAP1, ADGRL1, NDUFAF7, CALM3, PDCD6IPP2, LEMD3, MAPRE2, ENSG00000280151,
ECD, AL358115.1, MYO9B, LINC01101, MIXL1, SEMA4C, UBE2V2, TBX2, MICOS13, GCFC2, CCAR2, NSUN3, CCT8, FBXO36, ZNF473, ITFG2-AS1, PICALM, PPP6R1, CCDC146, CCDC66, WASHC2FP, MIR300, C15orf40, EXOC3L4, GABARAP,
C19orf47, ENSG00000225650, TPM1, MAPDA, KIAA1217, ENSG00000273269, OBSL1, CRY2, TTC28, TCFL5, DGKE, PLEKHB2, STK32C, USP32, RN7SL635P, ESF1, CFAP68, ENSG00000260927, TMEM177, GTF2H1, ENSG00000229666, FOXJ3, AC012615.1, RPL22, MRTFB,
ID2, C9orf72, HAL, N4BP1, TOGARAM1, RPS11, NR2F1-AS1, AK2, BTD, HISLA, ENSG00000279362, LCAT, HSD17B12, ZNF516, SKIC3, RAB7A, LRRC40, LMF1, CCDC192, PXMP2, THAP8, ZNF337-AS1, GOLGA8A, MBL2, SMG6,
RPL27, HNRNPH2, PMPCB, AL163953.1, KCTD9, VPS33A, IFNAR1, CCT6A, CLEC16A, AJUBA, TFPT, DTWD1, AHNAK, CYCS, ENSG00000197670, DGAT2-DT, FUS, NUDCD3, SCAP, RGN, ENSG00000249673, WDR11, AC013546.1, PER2, RC3H2,
TLCD3B, CFAP20, DHODH, NFATC2IP, AURKA, AC008897.2, KPNB1-DT, NEMP1, HEG1, ATPAF2, TSC1, AP003306.1, NRP1, Z93930.3, PNISR, AC015802.4, ENSG00000267340, ZNF277, DARS1-AS1, OLFM1, AC006026.3, MPC2, FCSK, GFI1B, MAP7,
CHCT1, ACSL6, GPRC5C, CDKL3, RAB10, ENSG00000271991, TACR1-AS1, LRRC27, SSUH2, SLC29A1, WDR27, SNX16, Y_RNA, ENSG00000243225, ABCD3, FMC1, UGP2, TTC3, KCNQ1OT1, LINC01124, YPEL5, RSPRY1, EPCIP-AS1, VPS13B, CLDN4,
SPIN2B, ENSG00000260729, ENSG00000245750, AC126696.1, RPL38, LARS1, CALM2, SLC7A6, PPP4R3B-DT, SSR3, EID1, RPL34-DT, ENSG00000251537, ENSG00000255139, GLA, ITPA, CASP9, RBM3, CUX1, CNOT7, USP1, SRSF11, TRIP12, TMEM65, C2,
AARS1, MET, TTC41P, ZFP91, LIN54, FAM222B, ENSG00000256861, PPP4R3B, TMC8
